Organism: Homo sapiens
Source: Orphanet rare diseases and associated genes

Associated genes (1):
- ALK (ALK receptor tyrosine kinase): part of a fusion gene, (not yet assessed)

Disease: ALK-positive large B-cell lymphoma
A very rare variant of diffuse large B-cell lymphoma (DLBCL) mainly affecting middle-aged immunocompetent men and characterized by a consistent primary involvement of lymph nodes (mainly in the cervical and mediastinum lymph nodes) and with infrequent extra nodal involvement of the bone marrow and other extra-nodal sites (head and neck region, liver, spleen, and gastrointestinal tract). It has an aggressive disease course, and is associated with a poor prognosis.
Identifier: ORPHA:364043
Parent terms: is a Diffuse large B-cell lymphoma; is a Pediatric B-cell non-Hodgkin lymphoma
